Organism: Drosophila melanogaster
Source: Gene Ontology annotations
Aspect: biological process
Evidence codes: IMP mutant phenotype

Genes annotated directly (1):
- Sara (Smad anchor for receptor activation): involved in, IMP PMID:24803650

GO term: stem cell fate determination
The process in which a cell becomes capable of differentiating autonomously into a stem cell regardless of its environment; upon determination, the cell fate cannot be reversed.
Identifier: GO:0048867
Parent terms: is a cell fate determination; part of stem cell fate commitment
